Set: basement membrane organization
Species: Homo sapiens
Database: Harmonizome dataset GO Biological Process Annotations 2015
Description: A process that is carried out at the cellular level which results in the assembly, arrangement of constituent parts, or disassembly of the basement membrane. (Gene Ontology, GO_0071711)
Link: http://amigo.geneontology.org/amigo/term/GO:0071711
Set type: biological process

Genes (11):
HPN RIC8A NID2 COL4A1 DAG1 CTSS TFAP2A NID1 RAMP2 PLOD3 MMP11
